Organism: Homo sapiens
Source: Enrichr library PFOCR Pathways 2023
Set type: genes read from a pathway figure of a published paper
Resource: https://pfocr.wikipathways.org/

Genes (10):
JAK1, ARG1, IL16, MYD88, STAT3, RIPK3, JAK2, STAT1, S100A8, IL6

Gene list: PMC7226088 F2
Study: PMC7226088
